dexamethasone valerate
Homo sapiens, DrugCentral

Targets (4):
- NR3C1 (nuclear receptor subfamily 3 group C member 1): pKi 8.26; nuclear hormone receptor
- NR3C2 (nuclear receptor subfamily 3 group C member 2): pIC50 7.48; nuclear hormone receptor
- PGR (progesterone receptor): pKi 6.25; nuclear hormone receptor
- AR (androgen receptor): pKi 5.85; nuclear hormone receptor
